Organism: Rattus norvegicus
Source: MSigDB C2, Enrichment Map gene sets
Note: members projected from human orthologs

Genes (27):
- Blk (BLK proto-oncogene, Src family tyrosine kinase)
- Dusp1 (dual specificity phosphatase 1)
- Dusp10 (dual specificity phosphatase 10)
- Dusp16 (dual specificity phosphatase 16)
- Dusp8 (dual specificity phosphatase 8)
- Fgr (FGR proto-oncogene, Src family tyrosine kinase)
- Fyn (FYN proto-oncogene, Src family tyrosine kinase)
- Hck (HCK proto-oncogene, Src family tyrosine kinase)
- Lck (LCK proto-oncogene, Src family tyrosine kinase)
- Lyn (LYN proto-oncogene, Src family tyrosine kinase)
- Map2k3 (mitogen activated protein kinase kinase 3)
- Map2k4 (mitogen activated protein kinase kinase 4)
- Map2k6 (mitogen-activated protein kinase kinase 6)
- Map3k12 (mitogen activated protein kinase kinase kinase 12)
- Map3k3 (mitogen activated protein kinase kinase kinase 3)
- Mapk11 (mitogen-activated protein kinase 11)
- Mapk14 (mitogen activated protein kinase 14)
- Pak1 (p21 (RAC1) activated kinase 1)
- Pak2 (p21 (RAC1) activated kinase 2)
- Pak3 (p21 (RAC1) activated kinase 3)
- Rac1 (Rac family small GTPase 1)
- Rala (RAS like proto-oncogene A)
- Ralb (RAS like proto-oncogene B)
- Ripk1 (receptor interacting serine/threonine kinase 1)
- Src (SRC proto-oncogene, non-receptor tyrosine kinase)
- Traf6 (TNF receptor associated factor 6)
- Yes1 (YES proto-oncogene 1, Src family tyrosine kinase)

Pathway: PID_P38_ALPHA_BETA_PATHWAY
